Organism: Homo sapiens
Source: miEAA, NPInter mature

microRNAs (66):
hsa-miR-432-3p hsa-miR-3152-3p hsa-miR-149-3p hsa-miR-4267 hsa-miR-30a-3p hsa-miR-455-3p hsa-miR-1184 hsa-miR-124-3p hsa-miR-181a-2-3p hsa-miR-563 hsa-miR-593-3p hsa-miR-548x-3p hsa-miR-138-2-3p hsa-miR-1270 hsa-miR-1266-5p hsa-miR-513c-5p hsa-miR-30d-3p hsa-miR-412-3p hsa-miR-513a-3p hsa-miR-221-3p hsa-miR-548f-3p hsa-miR-144-3p hsa-miR-16-2-3p hsa-miR-583 hsa-miR-640
hsa-miR-3128 hsa-miR-7-2-3p hsa-miR-195-3p hsa-miR-516a-3p hsa-miR-29a-3p hsa-miR-153-3p hsa-miR-629-3p hsa-miR-182-3p hsa-miR-3148 hsa-miR-661 hsa-miR-31-3p hsa-miR-605-5p hsa-miR-380-3p hsa-miR-4270 hsa-miR-2115-3p hsa-miR-7-1-3p hsa-miR-3126-3p hsa-miR-514b-3p hsa-miR-548a-3p hsa-miR-548g-3p hsa-miR-670-3p hsa-miR-943 hsa-miR-409-5p hsa-miR-302f hsa-miR-493-3p
hsa-miR-377-3p hsa-miR-1299 hsa-miR-655-3p hsa-miR-499a-3p hsa-miR-598-3p hsa-miR-548e-3p hsa-miR-105-3p hsa-miR-421 hsa-miR-323a-3p hsa-miR-196a-3p hsa-miR-1301-3p hsa-miR-624-3p hsa-miR-516b-3p hsa-miR-589-3p hsa-miR-30e-3p hsa-miR-620

microRNA set: TSN
